Organism: Homo sapiens
Source: Gene Ontology annotations
Aspect: cellular component
Evidence codes: IDA direct assay; NAS non-traceable author statement

Genes annotated directly (7):
- APLF (aprataxin and PNKP like factor): part of, NAS PMID:33087283
- APTX (aprataxin): part of, NAS PMID:33087283
- LIG3: part of, NAS PMID:33087283; IDA PMID:8532526
- PNKP (polynucleotide kinase 3'-phosphatase): part of, NAS PMID:33087283
- POLB (DNA polymerase beta): part of, NAS PMID:33087283
- TDP1 (tyrosyl-DNA phosphodiesterase 1): part of, NAS PMID:33087283
- XRCC1 (X-ray repair cross complementing 1): part of, NAS PMID:33087283

GO term: DNA ligase III-XRCC1 complex
A protein complex that contains DNA ligase III and XRCC1, and is involved in base excision repair.
Identifier: GO:0070421
Parent terms: is a nuclear protein-containing complex; is a catalytic complex
